Relations of Homo sapiens CAPN1 in MSigDB transcription factor motif sets, through Pathway Commons

CAPN1 has its expression controlled by GATA1; GATA3; GATA4; GTF2A1; GTF2A2; LMO2; ZEB1.